Bcl2
Rattus norvegicus, miEAA, miRTarBase mature

microRNAs (4):
rno-miR-1-3p, rno-miR-15b-5p, rno-miR-16-5p, rno-miR-34a-5p
